TAK-733
Homo sapiens, DGIdb

Targets (5):
- BRAF (B-Raf proto-oncogene, serine/threonine kinase): CIViC, JAX-CKB
- MAP2K1 (mitogen-activated protein kinase kinase 1): inhibitor, modulator; CancerCommons, ChEMBL, ClearityFoundationClinicalTrial, GuideToPharmacology, MyCancerGenome
- MAP2K2 (mitogen-activated protein kinase kinase 2): inhibitor; ChEMBL, ClearityFoundationClinicalTrial, MyCancerGenome
- NRAS (NRAS proto-oncogene, GTPase): JAX-CKB
- PIK3CA (phosphatidylinositol-4,5-bisphosphate 3-kinase catalytic subunit alpha): JAX-CKB
